site of double-strand break
Arabidopsis thaliana, Gene Ontology annotations

A region of a chromosome at which a DNA double-strand break has occurred. DNA damage signaling and repair proteins accumulate at the lesion to respond to the damage and repair the DNA to form a continuous DNA helix.

Identifier: GO:0035861
Synonyms: site of DSB
Parent terms: is a site of DNA damage
Aspect: cellular component
Evidence codes: IBA biological aspect of ancestor; IDA direct assay

Genes annotated directly (3):
- LINC1 (little nuclei1): located in, IDA PMID:37335899
- LINC2 (nuclear matrix constituent protein-like protein): located in, IDA PMID:37335899
- FBL17 (RNI-like superfamily protein): located in, IDA PMID:32414898

Genes annotated directly: is active in, IBA (11):
SMC6A, ATRAD17, RPA2, POLH, AT2G20330, MRE11, ELF9, AT1G77620, MIM, RPA32B, REV1
